Organism: Homo sapiens
Source: Harmonizome dataset DGIdb Drug Targets 2026
Set type: drug
Association: protein-drug associations by data aggregation and curation
Measurement: association by data aggregation

Genes (10):
KCNA5, KCNE2, KCNE1, CALCA, ADRB1, ADRA1A, KCNH2, CYP2D6, CYP3A4, AR

Gene list: DRONEDARONE
Link: https://dgidb.org/results?searchType=drug&searchTerms=DRONEDARONE
